Organism: Mus musculus
Source: MSigDB 2026.2.Mm, Mammalian Phenotype Ontology

Members (345):
Riiad1, Cyp2c23, Htra2, Ndufs4, Arl6ip1, Kcnc1, Hmbs, Ankib1, Inpp4a, Tpk1, Ntf3, Fgf2, Trip13, Eno3, Cfap276, Leprotl1, Dag1, Ddc, Dnajc11, Adipor2, Ralgapa1, Wdr47, Gbx1, Bach2, Ffar2,
Scyl2, Cdkl5, Setx, Rorb, Atp13a2, Trib2, Slc25a39, Borcs7, Morc2a, Poc1a, Foxb1, Fbxo41, Hspa4, Ttc4, Ino80, Hecw1, Dmtf1, F2rl1, Herc1, Lamb1, Pex2, Glb1, Hottip, Cfhr1, Yeats2,
Npas3, Rora, Dock3, Cacna2d2, Bex6, Sema3f, Foxred2, Fndc4, Nptn, Spag17, Igsf11, Pafah1b1, Pitrm1, Sox14, Lama2, Ctnna2, Plod2, Psap, Mapk15, Hspd1, Pcdhb22, Phkb, Chchd10, Six1, Grin1,
Slc6a5, Wdr6, Araf, Ankfy1, Rab18, Spata21, Mcoln1, Sptbn4, Epb41l3, Rnf10, Atxn1, Kmt2d, Ccdc78, Plaa, Vps54, Sumf1, Ppm1l, Anks1, Glrb, Vegfa, Osbpl1a, Abca16, Fam8a1, Atp1a3, Afg3l2,
Il15, Ube3a, Gnptab, Mdga2, Cyp4f16, Anxa11, Epha4, Pak5, Prx, Dysf, AU040320, Hprt1, Atp2b2, Lpin1, Myo1a, Rpe65, 4930563E22Rik, B4gat1, Spag4, Prmt8, Folh1, Adgra1, Fgf14, Ap4e1, Synj1,
Lpgat1, Pcdh12, Elovl6, Lama4, Grm1, Rai1, Irx1, Ltn1, Htt, Dpysl5, Uchl1, Matr3, Ift74, Galnt12, Itsn1, Scn8a, Btbd2, Srbd1, Slc12a6, Wwox, Tex29, Gtf2ird1, Trp53cor1, Catsperz, Ppt2,
Bicd2, Pycr2, Ccdc28a, Strbp, Slitrk1, Hipk4, Wdr45, Col12a1, Camk4, Abcd3, Minar2, Ube2b, Prex2, 2700097O09Rik, Rbpj, Atp8a2, Meox2, Stambp, Helt, Rab11fip4, Kcnj3, Atn1, Hexb, Arhgap32, Mrgbp,
Tbc1d7, Agrn, Hipk2, Tbp, Gramd1c, Ntrk3, Ercc2, Ush1c, Pfdn1, Tor1a, Pax5, Gnl1, Aire, Cacna1a, Stam, Dnajc5, Spg21, Fbn2, Shank2, Toe1, Sacs, Mmaa, Cers6, Npr2, Tas2r138,
Grid2, Pgap3, Ndrg4, Pomgnt1, Usp14, Gdf5, Hoxb8, Gch1, Prss2, Nrdc, Rxylt1, Epg5, Atg4b, Csmd3, Elp1, Sh3tc2, Nacc1, Gdap1, Slc25a12, Dbf4, Abcc5, Ngfr, Eef1b2, Psip1, Asah1,
Slc41a3, Nt5dc2, Upf3b, Vgf, Rnd3, Dbnl, Mir124a-1hg, Tmem108, Grm7, Pabpn1, Nfix, Rab27a, Lepr, Fkrp, Ndrg1, Syce1, Elp2, Atp2b1, Cln8, Akap12, Mir124a-1, Cplx2, Thra, Opa1, Idh3b,
Kcna2, Ighmbp2, Dmrta2, Slc48a1, Clcn1, Slc25a46, Dst, Ccnd1, Fbxl21, Klra7, Mtmr2, Ubn1, Ppt1, Gt(ROSA)26Sor, Slc33a1, Clstn2, Ptpn20, Acer3, Cars2, Pcsk2, Acbd5, Trpm1, Gabrg2, Zfp706, Adarb2,
Frrs1l, Pi4k2a, Crebrf, Anp32e, Scn4a, Dync1h1, Nhlrc1, Cav1, Nipbl, Mecp2, Bend6, Ctsf, Trpm7, Scarb2, Golga1, Mpz, Mbp, Stk32c, Rnmt, Mafg, Gramd2b, Hsd17b4, Lamc1, Slurp1, Cib2,
Agbl1, Pmp22, Nefl, Wnt7a, Elavl4, Trf, Nrcam, Cyp2u1, Ppm1a, Ppargc1a, Glra1, Lrrc7, Slurp2, Utp4, Polr1c, Aspa, Cad, Satb1, Tnnc1, Rab15, Snap91, 2810408A11Rik, Zfp106, Sbf2, Plppr5,
Zfp827, Elp6, Tmem256, Vti1a, Gabra2, Tmem35b, Lncpint, Grin2d, Bltp1, Klhdc1, Nmb, Spart, Tardbp, Large1, Gabrb3, Ski, Tmem63b, Pi4ka, Cacna1s, Cln3

Set: MP_LIMB_GRASPING
mice clasp front and/or hind feet almost immediately upon being lifted by tail
Exact source: MP:0001513
